GO term: actin binding
Organism: Macaca mulatta
Source: Gene Ontology annotations
Aspect: molecular function
Evidence codes: IBA biological aspect of ancestor; IEA electronic annotation; ISS sequence or structural similarity
Binding to monomeric or multimeric forms of actin, including actin filaments.
Identifier: GO:0003779
Parent terms: is a cytoskeletal protein binding
Child terms with annotated genes: actin monomer binding (24); actin filament binding (178)

Genes annotated directly (3):
- ANG (angiogenin): enables, ISS
- TNNI2 (troponin I2, fast skeletal type): contributes to, IEA
- TNNT3 (troponin T3, fast skeletal type): contributes to, IEA

Genes annotated directly: enables, IEA (151):
TNNT2, CDK5R2, TWF1, PRKN, CORO1A, TBC1D21, XIRP2, SPIRE2, EPB41L2, KIF18A, SPIRE1, LIMCH1, SNCA, ANLN, FERMT2, MSRB2, CCR5, NEBL, ESPN, FLII, VASH1, FMNL3, CROCC, SHROOM1, ADD2,
NRAP, WAS, AVIL, PLEC, HNRNPU, WIPF1, ABLIM1, ANKRD24, WASF3, TAGLN, HIP1R, JMY, PXK, DSTN, WIPF2, DMD, GSN, PPP1R42, GIPC1, CFL2, PANX1, TLN2, FHOD3, ABLIM3, MEFV,
FHOD1, SHROOM2, TRPM7, VASH2, DBNL, HPCA, UBE2D4, GCSAM, EPB41L1, SYNE1, PLEKHG3, CFL1, CDK5R1, FMNL1, CD2AP, P4HB, MYOZ2, TAGLN3, WASHC1, WIPF3, TPRN, MAEA, FHDC1, CNN2, INF2,
FSCN1, KPTN, COBLL1, EPB41L3, RAI14, TAGLN2, CNN1, LASP1, SPTB, DIAPH2, SPTBN2, HIP1, CNN3, KCNMA1, CORO7, FMNL2, GMFB, UTRN, ITGB1, DAG1, WASF2, VCL, CAPZB, VIL1, DIAPH3,
HOMER2, LSP1, MYO19, DBN1, A0A5F7ZAL9, TLN1, TPM2, DIAPH1, DMTN, VPS18, ABRA, EVL, VASP, TWF2, SLC6A2, NOD2, VILL, TLR9, SPTBN1, OPHN1, MYH9, SHROOM3, WHAMM, ERMN, KLHL27,
COTL1, UACA, DAAM1, HCLS1, CTTN, CCDC88A, CXCR4, EPB41, ANKRD35, KLHL2, ALKBH4, LOC695267, PFN4, GC, GRID2IP, COBL, GAS2L3, MRTFA, GMFG, HOOK1, ABLIM2, WASF1, DAAM2, MICAL1, LRRK2,
PACRG

Genes annotated directly: enables, IBA; IEA (21):
- FMN1 (formin 1)
- MTSS2 (MTSS I-BAR domain containing 2)
- WASL
- LMOD1 (leiomodin 1)
- PFN3 (profilin 3)
- FMN2 (formin 2)
- FHL3 (four and a half LIM domains 3)
- EPS8L2 (EPS8 signaling adaptor L2)
- MYRIP (myosin VIIA and Rab interacting protein)
- PFN2 (profilin 2)
- A0A1D5Q2E8
- LMOD2 (leiomodin 2)
- MICAL3 (microtubule associated monooxygenase, calponin and LIM domain containing 3)
- MAP1A (microtubule associated protein 1A)
- MTSS1 (MTSS I-BAR domain containing 1)
- PLEKHH2 (pleckstrin homology, MyTH4 and FERM domain containing H2)
- TLNRD1 (talin rod domain containing 1)
- EMD (emerin)
- NDST1 (N-deacetylase and N-sulfotransferase 1)
- LRRC10 (leucine rich repeat containing 10)
- PARVA (parvin alpha)

Genes annotated directly: enables, IEA; IBA (19):
- SSH3 (slingshot protein phosphatase 3)
- NCALD (neurocalcin delta)
- VPS16 (VPS16 core subunit of CORVET and HOPS complexes)
- CALD1 (caldesmon 1)
- RDX (radixin)
- PFN1 (profilin 1)
- MSN (moesin)
- NF2 (NF2, moesin-ezrin-radixin like (MERLIN) tumor suppressor)
- PHACTR4
- PHACTR1
- CAP1
- CAP2
- PARVB (parvin beta)
- SSH1 (slingshot protein phosphatase 1)
- SSH2 (slingshot protein phosphatase 2)
- EPS8 (EGFR pathway substrate 8, signaling adaptor)
- TMOD1 (tropomodulin 1)
- EZR (ezrin)
- PARVG (parvin gamma)

Genes annotated directly: enables, IBA (23):
- MAP1B (microtubule associated protein 1B)
- TMOD4 (tropomodulin 4)
- SYNPO2 (synaptopodin 2)
- TMOD3 (tropomodulin 3)
- LMOD3 (leiomodin 3)
- PDLIM2 (PDZ and LIM domain 2)
- A0A5F8AKZ2
- MICAL2 (microtubule associated monooxygenase, calponin and LIM domain containing 2)
- EPS8L3 (EPS8 signaling adaptor L3)
- PDLIM1 (PDZ and LIM domain 1)
- MLPH (melanophilin)
- TMOD2 (tropomodulin 2)
- SYNPO2L (synaptopodin 2 like)
- PDLIM5 (PDZ and LIM domain 5)
- PDLIM7 (PDZ and LIM domain 7)
- PHACTR3
- PDLIM3 (PDZ and LIM domain 3)
- EPS8L1 (EPS8 signaling adaptor L1)
- MAP1S (microtubule associated protein 1S)
- PHACTR2
- PDLIM4 (PDZ and LIM domain 4)
- LDB3 (LIM domain binding 3)
- SPATA32 (spermatogenesis associated 32)

Further genes annotated to more specific terms (123):
- A0A1D5QYU5
- A0A5F7ZUN3
- A0A5F8APT4
- ABITRAM
- ABL1 (ABL proto-oncogene 1, non-receptor tyrosine kinase)
- ACTN1 (actinin alpha 1)
- ACTN2 (actinin alpha 2)
- ACTN3 (actinin alpha 3)
- ACTN4 (actinin alpha 4)
- ACTR2
- ACTR3
- ADD1 (adducin 1)
- ADD3 (adducin 3)
- AIF1 (allograft inflammatory factor 1)
- AIF1L (allograft inflammatory factor 1 like)
- AJUBA (ajuba LIM protein)
- ANTXR1 (ANTXR cell adhesion molecule 1)
- ARHGAP27 (Rho GTPase activating protein 27)
- ARPC3
- BIN1 (bridging integrator 1)
- BLOC1S6 (biogenesis of lysosomal organelles complex 1 subunit 6)
- CACNB2 (calcium voltage-gated channel auxiliary subunit beta 2)
- CAMSAP3 (calmodulin regulated spectrin associated protein family member 3)
- CAPG
- CAPZA1
- CAPZA2
- CAPZA3
- CERS5 (ceramide synthase 5)
- CLMN (calmin)
- CORO1B (coronin 1B)
- CORO1C (coronin 1C)
- CORO2A (coronin 2A)
- CORO2B (coronin 2B)
- CORO6 (coronin 6)
- CTNNA1 (catenin alpha 1)
- CTNNA2 (catenin alpha 2)
- CTNNA3 (catenin alpha 3)
- CTNNAL1 (catenin alpha like 1)
- EFHD2 (EF-hand domain family member D2)
- EGFR (epidermal growth factor receptor)
- EHBP1 (EH domain binding protein 1)
- EHBP1L1 (EH domain binding protein 1 like 1)
- ESPNL (espin like)
- F6PM91
- FERMT1 (FERM domain containing kindlin 1)
- FLNA (filamin A)
- FLNB (filamin B)
- FLNC (filamin C)
- FSCN2 (fascin actin-bundling protein 2, retinal)
- FSCN3 (fascin actin-bundling protein 3)
- GAS2 (growth arrest specific 2)
- GAS2L1 (growth arrest specific 2 like 1)
- GAS2L2 (growth arrest specific 2 like 2)
- GJB6 (gap junction protein beta 6)
- H9H3N9
- IQGAP1 (IQ motif containing GTPase activating protein 1)
- IQGAP2 (IQ motif containing GTPase activating protein 2)
- IQGAP3 (IQ motif containing GTPase activating protein 3)
- ITPRID2 (ITPR interacting domain containing 2)
- KBTBD13 (kelch repeat and BTB domain containing 13)
- LCP1 (lymphocyte cytosolic protein 1)
- LIMD2 (LIM domain containing 2)
- LOC106995404
- LOC719690
- LUZP1 (leucine zipper protein 1)
- MARCKS (myristoylated alanine rich protein kinase C substrate)
- MARCKSL1 (MARCKS like 1)
- MICALL1 (MICAL like 1)
- MISP (mitotic spindle positioning)
- MPRIP (myosin phosphatase Rho interacting protein)
- MYH1 (myosin heavy chain 1)
- MYH10 (myosin heavy chain 10)
- MYH11 (myosin heavy chain 11)
- MYH13 (myosin heavy chain 13)
- MYH14 (myosin heavy chain 14)
- MYH15 (myosin heavy chain 15)
- MYH3 (myosin heavy chain 3)
- MYH4 (myosin heavy chain 4)
- MYH6 (myosin heavy chain 6)
- MYH7B (myosin heavy chain 7B)
- MYL2 (myosin light chain 2)
- MYL3 (myosin light chain 3)
- MYL4 (myosin light chain 4)
- MYO10 (myosin X)
- MYO18A (myosin XVIIIA)
- MYO18B (myosin XVIIIB)
- MYO1A (myosin IA)
- MYO1B (myosin IB)
- MYO1E (myosin IE)
- MYO6 (myosin VI)
- MYO7A (myosin VIIA)
- MYO9A (myosin IXA)
- NEXN (nexilin F-actin binding protein)
- NOS3 (nitric oxide synthase 3)
- PHPT1 (phosphohistidine phosphatase 1)
- PKNOX2 (PBX/knotted 1 homeobox 2)
- PLS1 (plastin 1)
- PLS3 (plastin 3)
- POF1B
- PPP1R9A (protein phosphatase 1 regulatory subunit 9A)
- PPP1R9B (protein phosphatase 1 regulatory subunit 9B)
- PRKCE (protein kinase C epsilon)
- RCSD1 (RCSD domain containing 1)
- SAMD14 (sterile alpha motif domain containing 14)
- SCIN (scinderin)
- SHROOM4 (shroom family member 4)
- SLC6A4 (solute carrier family 6 member 4)
- SPTA1 (spectrin alpha, erythrocytic 1)
- SPTAN1 (spectrin alpha, non-erythrocytic 1)
- SPTBN5 (spectrin beta, non-erythrocytic 5)
- SYNE3 (spectrin repeat containing nuclear envelope family member 3)
- TMEM201 (transmembrane protein 201)
- TMSB10 (thymosin beta 10)
- TMSB15A (thymosin beta 15A)
- TMSB4X (thymosin beta 4 X-linked)
- TNNC1 (troponin C1, slow skeletal and cardiac type)
- TPM1 (tropomyosin 1)
- TPM3 (tropomyosin 3)
- TPM4 (tropomyosin 4)
- TRIOBP (TRIO and F-actin binding protein)
- TTN (titin)
- TULP1 (TUB like protein 1)
- WDR1 (WD repeat domain 1)
